Organism: Schizosaccharomyces pombe
Source: Gene Ontology annotations
Aspect: biological process
Evidence codes: IEA electronic annotation

Genes annotated directly (1):
- ado1 (adenosine kinase): involved in, IEA

Further genes annotated to more specific terms (76):
ach1, acl1, acl2, acs1, ada1, ade1, ade10, ade2, ade3, ade4, ade5, ade6, ade7, ade8, adk1, apt1, atp1, atp14, atp15, atp16, atp17, atp18, atp19, atp2, atp20,
atp3, atp4, atp5, atp6, atp7, atp8, atp9, cab4, cab5, cut6, cyr1, dea2, dld1, gua1, gua2, guk1, hal3, hpt1, inh1, isn1, lat1, leu5, ndk1, npt1, nrk1,
pda1, pdb1, pdx1, pgm2, pkp1, pnc1, pos5, ppc1, prs5, ptk1, qns1, SPOM_SPAC10F6.17C, SPOM_SPAC1805.16C, SPOM_SPAC1B1.02C, SPOM_SPAC3H5.11, SPOM_SPAC4A8.14, SPOM_SPAC694.03, SPOM_SPAC806.06C, SPOM_SPBC1683.02, SPOM_SPCC1620.06C, SPOM_SPCC24B10.02C, the4, tim11, ura1, urh1,
urh2

GO term: purine-containing compound biosynthetic process
The chemical reactions and pathways resulting in the formation of a purine-containing compound, i.e. any compound that contains purine or a formal derivative thereof.
Identifier: GO:0072522
Synonyms: purine and derivative biosynthetic process; purine-containing compound anabolism; purine-containing compound biosynthesis; purine-containing compound formation; purine-containing compound synthesis
Parent terms: is a biosynthetic process; is a purine-containing compound metabolic process
Child terms with annotated genes: purine nucleotide biosynthetic process (54); purine nucleobase biosynthetic process (8); coenzyme A biosynthetic process (5); purine nucleoside biosynthetic process (6); purine-containing compound salvage (19); acyl-CoA biosynthetic process (14)
